Organism: Mus musculus
Source: Gene Ontology annotations
Aspect: biological process
Evidence codes: IMP mutant phenotype

Genes annotated directly (1):
- Slc8a1 (solute carrier family 8 (sodium/calcium exchanger), member 1): involved in, IMP (occurs in aorta smooth muscle tissue) PMID:10967099

Further genes annotated to more specific terms (9):
Kcnma1, Adora2b, Ins1, Gucy1a1, Sod1, Irag1, Rgs2, Ins2, Prkg1

GO term: relaxation of smooth muscle
A process in which the extent of smooth muscle contraction is reduced. Smooth muscle differs from striated muscle in the much higher actin/myosin ratio, the absence of conspicuous sarcomeres and the ability to contract to a much smaller fraction of its resting length.
Identifier: GO:0044557
Synonyms: smooth muscle relaxation
Parent terms: is a relaxation of muscle
Child terms with annotated genes: relaxation of vascular associated smooth muscle (9)
